Organism: Homo sapiens
Source: Human Protein Atlas (part 2 of 2)

Genes, continued:
- IFT22: (cell type enhanced, 286.8 nCPM)
- IFT25 (intraflagellar transport 25): (cell type enhanced, 367.6 nCPM)
- IFT27: (cell type enhanced, 306.2 nCPM)
- IFT38: (cell type enhanced, 218.0 nCPM)
- IFT43: (cell type enhanced, 366.2 nCPM)
- IFT46: (cell type enhanced, 115.9 nCPM)
- IFT54: (cell type enhanced, 474.7 nCPM)
- IFT56: (cell type enhanced, 254.7 nCPM)
- IFT57: (cell type enhanced, 798.6 nCPM)
- IFT70A (intraflagellar transport 70A): (cell type enhanced, 31.9 nCPM)
- IFT70B: (cell type enhanced, 54.0 nCPM)
- IFT74: (cell type enhanced, 242.4 nCPM)
- IFT81 (intraflagellar transport 81): (cell type enhanced, 287.7 nCPM)
- IFT88: (cell type enhanced, 454.2 nCPM)
- IFTAP: (cell type enhanced, 186.4 nCPM)
- IGFBP2: (cell type enhanced, 825.5 nCPM)
- IGSF10: (cell type enhanced, 82.3 nCPM)
- IK: (cell type enhanced, 651.7 nCPM)
- IL16 (interleukin 16): (cell type enhanced, 132.3 nCPM)
- IL20RA: (cell type enhanced, 111.6 nCPM)
- IL5RA: (cell type enhanced, 97.1 nCPM)
- IL7: (cell type enhanced, 135.6 nCPM)
- INHBB: (cell type enhanced, 73.8 nCPM)
- IQCE: (cell type enhanced, 137.7 nCPM)
- IQCH: (cell type enhanced, 467.5 nCPM)
- IQCK: (cell type enhanced, 333.1 nCPM)
- IQUB: (cell type enhanced, 222.0 nCPM)
- IRX3 (iroquois homeobox 3): (cell type enhanced, 163.0 nCPM)
- IRX5 (iroquois homeobox 5): (cell type enhanced, 35.2 nCPM)
- JHY: (cell type enhanced, 134.7 nCPM)
- JOSD2: (cell type enhanced, 139.8 nCPM)
- JPT2: (cell type enhanced, 162.2 nCPM)
- KATNAL2: (cell type enhanced, 126.7 nCPM)
- KATNB1: (cell type enhanced, 54.6 nCPM)
- KATNIP: (cell type enhanced, 336.6 nCPM)
- KCNE1 (potassium voltage-gated channel subfamily E regulatory subunit 1): (cell type enhanced, 249.7 nCPM)
- KCNH3: (cell type enhanced, 35.7 nCPM)
- KCNN3 (potassium calcium-activated channel subfamily N member 3): (cell type enhanced, 158.7 nCPM)
- KCNRG: (cell type enhanced, 99.9 nCPM)
- KCTD12: (cell type enhanced, 213.0 nCPM)
- KIAA0319: (cell type enhanced, 240.2 nCPM)
- KIAA0825: (cell type enhanced, 825.1 nCPM)
- KIAA2012: (cell type enhanced, 495.9 nCPM)
- KIF17: (cell type enhanced, 30.4 nCPM)
- KIF19 (kinesin family member 19): (cell type enhanced, 100.8 nCPM)
- KIF21A: (cell type enhanced, 585.7 nCPM)
- KIF24: (cell type enhanced, 60.4 nCPM)
- KIF27: (cell type enhanced, 296.1 nCPM)
- KIF3A: (cell type enhanced, 204.6 nCPM)
- KIF6: (cell type enhanced, 321.7 nCPM)
- KIF9: (cell type enhanced, 378.8 nCPM)
- KLHDC7A: (cell type enhanced, 9.7 nCPM)
- KLHL32: (cell type enhanced, 346.8 nCPM)
- KLHL6: (cell type enhanced, 90.2 nCPM)
- KNDC1: (cell type enhanced, 109.0 nCPM)
- LCA5: (cell type enhanced, 211.8 nCPM)
- LDLRAD1: (cell type enhanced, 370.7 nCPM)
- LEKR1: (cell type enhanced, 317.6 nCPM)
- LGSN: (cell type enhanced, 29.5 nCPM)
- LMLN: (cell type enhanced, 96.7 nCPM)
- LMNTD1: (cell type enhanced, 989.7 nCPM)
- LOC112694756: (cell type enhanced, 12.7 nCPM)
- LPAR3: (cell type enhanced, 74.3 nCPM)
- LRGUK: (cell type enhanced, 373.6 nCPM)
- LRRC10B (leucine rich repeat containing 10B): (cell type enhanced, 225.3 nCPM)
- LRRC18: (group enriched, 4.3 nCPM)
- LRRC23: (cell type enhanced, 337.6 nCPM)
- LRRC34: (cell type enhanced, 134.4 nCPM)
- LRRC36 (leucine rich repeat containing 36): (cell type enhanced, 75.6 nCPM)
- LRRC4: (cell type enhanced, 74.3 nCPM)
- LRRC43: (cell type enhanced, 101.3 nCPM)
- LRRC45 (leucine rich repeat containing 45): (cell type enhanced, 66.3 nCPM)
- LRRC46: (cell type enhanced, 318.3 nCPM)
- LRRC56: (cell type enhanced, 10.1 nCPM)
- LRRC63: (cell type enhanced, 73.2 nCPM)
- LRRC71: (cell type enhanced, 126.3 nCPM)
- LRRC74B: (cell type enhanced, 61.8 nCPM)
- LRRIQ1: (cell type enhanced, 1857.0 nCPM)
- LRRIQ3: (cell type enhanced, 62.5 nCPM)
- LTK: (cell type enhanced, 7.7 nCPM)
- LXN: (cell type enhanced, 136.7 nCPM)
- LZTFL1 (leucine zipper transcription factor like 1): (cell type enhanced, 121.2 nCPM)
- MAGIX: (cell type enhanced, 50.2 nCPM)
- MAP1A: (cell type enhanced, 181.2 nCPM)
- MAP3K19: (cell type enhanced, 379.5 nCPM)
- MAP6 (microtubule associated protein 6): (cell type enhanced, 122.6 nCPM)
- MAP9: (cell type enhanced, 237.2 nCPM)
- MAPK10: (cell type enhanced, 1789.2 nCPM)
- MAPRE3 (microtubule associated protein RP/EB family member 3): (cell type enhanced, 153.9 nCPM)
- MARCHF10: (cell type enhanced, 245.7 nCPM)
- MCAT (malonyl-CoA-acyl carrier protein transacylase): (cell type enhanced, 53.0 nCPM)
- MDH1B: (cell type enhanced, 127.1 nCPM)
- MEIG1: (cell type enhanced, 54.3 nCPM)
- MEPE: (group enriched, 6.6 nCPM)
- METRN: (cell type enhanced, 345.7 nCPM)
- METTL27: (cell type enhanced, 89.0 nCPM)
- MGAT4D: (cell type enhanced, 13.4 nCPM)
- MIPEP: (cell type enhanced, 306.4 nCPM)
- MKS1 (MKS transition zone complex subunit 1): (cell type enhanced, 46.1 nCPM)
- MNS1: (cell type enhanced, 396.4 nCPM)
- MOK: (cell type enhanced, 526.9 nCPM)
- MORN1: (cell type enhanced, 147.7 nCPM)
- MORN2 (MORN repeat containing 2): (cell type enhanced, 898.2 nCPM)
- MORN5: (group enriched, 570.8 nCPM)
- MRLN: (cell type enhanced, 24.8 nCPM)
- MROH9: (cell type enhanced, 386.4 nCPM)
- MRPS31: (cell type enhanced, 446.4 nCPM)
- MS4A8: (group enriched, 872.4 nCPM)
- MUC16: (cell type enhanced, 237.8 nCPM)
- MYB: (cell type enhanced, 124.6 nCPM)
- MYCBPAP: (cell type enhanced, 87.1 nCPM)
- NAT1: (cell type enhanced, 176.1 nCPM)
- NAT14: (cell type enhanced, 77.6 nCPM)
- NEK10: (cell type enhanced, 1481.7 nCPM)
- NEK11: (cell type enhanced, 779.5 nCPM)
- NEK5: (cell type enhanced, 469.4 nCPM)
- NELL2: (cell type enhanced, 174.1 nCPM)
- NKX2-8: (cell type enhanced, 3.5 nCPM)
- NLRC3: (cell type enhanced, 24.5 nCPM)
- NMBR: (cell type enhanced, 23.6 nCPM)
- NME5: (cell type enhanced, 408.3 nCPM)
- NME7: (cell type enhanced, 371.5 nCPM)
- NME9: (cell type enhanced, 159.7 nCPM)
- NPHP1: (cell type enhanced, 338.5 nCPM)
- NPIPB9: (cell type enhanced, 1.2 nCPM)
- NQO1: (cell type enhanced, 328.2 nCPM)
- NRG4: (cell type enhanced, 132.2 nCPM)
- NSUN7: (cell type enhanced, 366.2 nCPM)
- NUDC: (cell type enhanced, 620.8 nCPM)
- OCEL1: (cell type enhanced, 79.5 nCPM)
- ODAD1 (outer dynein arm docking complex subunit 1): (cell type enhanced, 152.4 nCPM)
- ODAD2: (cell type enhanced, 653.3 nCPM)
- ODAD3: (cell type enhanced, 91.1 nCPM)
- ODAD4: (cell type enhanced, 268.9 nCPM)
- ODF2L: (cell type enhanced, 593.9 nCPM)
- OMG: (cell type enhanced, 367.7 nCPM)
- OSBPL3: (cell type enhanced, 307.9 nCPM)
- OSBPL6: (cell type enhanced, 382.4 nCPM)
- OSCP1: (cell type enhanced, 245.8 nCPM)
- OVOL2: (cell type enhanced, 117.9 nCPM)
- P4HTM: (cell type enhanced, 246.0 nCPM)
- PACRG (parkin coregulated): (cell type enhanced, 1762.1 nCPM)
- PCDHB1: (cell type enhanced, 3.7 nCPM)
- PCYT1B: (cell type enhanced, 38.9 nCPM)
- PDLIM4: (cell type enhanced, 157.8 nCPM)
- PGM2L1 (phosphoglucomutase 2 like 1): (cell type enhanced, 157.2 nCPM)
- PIERCE1: (group enriched, 792.0 nCPM)
- PIERCE2: (cell type enhanced, 98.1 nCPM)
- PIH1D2: (cell type enhanced, 176.7 nCPM)
- PITPNM1: (cell type enhanced, 71.4 nCPM)
- PLAAT2: (cell type enhanced, 63.7 nCPM)
- PLAAT4 (phospholipase A and acyltransferase 4): (cell type enhanced, 255.1 nCPM)
- PLAC8: (cell type enhanced, 591.7 nCPM)
- PLCH1: (cell type enhanced, 495.4 nCPM)
- PLEKHG7 (pleckstrin homology and RhoGEF domain containing G7): (cell type enhanced, 290.5 nCPM)
- PLEKHS1: (cell type enhanced, 268.1 nCPM)
- PLPP2: (cell type enhanced, 298.1 nCPM)
- PLPPR3: (cell type enhanced, 103.9 nCPM)
- PNMA8C: (cell type enhanced, 8.0 nCPM)
- POU2AF1: (cell type enhanced, 183.4 nCPM)
- POU2AF3: (cell type enhanced, 38.7 nCPM)
- PPIL6: (group enriched, 525.4 nCPM)
- PPOX: (cell type enhanced, 91.7 nCPM)
- PPP1R14C: (cell type enhanced, 236.1 nCPM)
- PPP1R42 (protein phosphatase 1 regulatory subunit 42): (cell type enhanced, 323.3 nCPM)
- PRDX5: (cell type enhanced, 2506.5 nCPM)
- PRICKLE2: (cell type enhanced, 488.1 nCPM)
- PRMT8: (cell type enhanced, 183.4 nCPM)
- PROS1: (cell type enhanced, 174.7 nCPM)
- PROSER3: (cell type enhanced, 52.1 nCPM)
- PRR15: (cell type enhanced, 77.0 nCPM)
- PRR29: (group enriched, 149.9 nCPM)
- PRR7: (cell type enhanced, 63.9 nCPM)
- PRRT1B: (cell type enhanced, 16.8 nCPM)
- PRRT3: (cell type enhanced, 39.9 nCPM)
- PRSS12: (cell type enhanced, 304.1 nCPM)
- PSENEN (presenilin enhancer, gamma-secretase subunit): (cell type enhanced, 212.8 nCPM)
- PTPRT: (cell type enhanced, 1599.0 nCPM)
- PTRH1: (cell type enhanced, 100.9 nCPM)
- PWWP2B: (cell type enhanced, 61.4 nCPM)
- PZP: (cell type enhanced, 153.5 nCPM)
- R3HDML: (cell type enhanced, 3.2 nCPM)
- RAB36: (cell type enhanced, 141.6 nCPM)
- RABL2A (RAB, member of RAS oncogene family like 2A): (cell type enhanced, 207.9 nCPM)
- RABL2B: (cell type enhanced, 248.2 nCPM)
- RASSF10: (cell type enhanced, 12.2 nCPM)
- RBM43 (RNA binding motif protein 43): (cell type enhanced, 55.7 nCPM)
- RCAN3: (cell type enhanced, 194.2 nCPM)
- REC8: (cell type enhanced, 33.9 nCPM)
- RFX2: (cell type enhanced, 732.6 nCPM)
- RFX3: (cell type enhanced, 1764.7 nCPM)
- RGS21 (regulator of G protein signaling 21): (cell type enhanced, 7.2 nCPM)
- RGS22 (regulator of G protein signaling 22): (cell type enhanced, 417.1 nCPM)
- RHEBL1: (cell type enhanced, 21.0 nCPM)
- RHPN1 (rhophilin Rho GTPase binding protein 1): (cell type enhanced, 68.0 nCPM)
- RIBC1: (cell type enhanced, 130.2 nCPM)
- RIBC2: (cell type enhanced, 110.2 nCPM)
- RIIAD1: (cell type enhanced, 236.3 nCPM)
- RP1 (RP1 axonemal microtubule associated): (cell type enhanced, 2984.6 nCPM)
- RPGR (retinitis pigmentosa GTPase regulator): (cell type enhanced, 254.2 nCPM)
- RPGRIP1L (RPGRIP1 like): (cell type enhanced, 177.4 nCPM)
- RRAD: (cell type enhanced, 557.3 nCPM)
- RSPH1: (group enriched, 1689.5 nCPM)
- RSPH10B2: (cell type enhanced, 24.6 nCPM)
- RSPH14: (cell type enhanced, 138.1 nCPM)
- RSPH3: (cell type enhanced, 313.4 nCPM)
- RSPH4A: (group enriched, 317.0 nCPM)
- RSPH9: (cell type enhanced, 456.9 nCPM)
- RUVBL1: (cell type enhanced, 272.9 nCPM)
- RUVBL2: (cell type enhanced, 275.8 nCPM)
- SAMD15: (cell type enhanced, 85.2 nCPM)
- SANBR (SANT and BTB domain regulator of CSR): (cell type enhanced, 156.8 nCPM)
- SAXO2: (cell type enhanced, 639.3 nCPM)
- SAXO6: (cell type enhanced, 75.4 nCPM)
- SCAMP4: (cell type enhanced, 96.2 nCPM)
- SCARF2: (cell type enhanced, 58.6 nCPM)
- SCN4B: (cell type enhanced, 12.8 nCPM)
- SDK1: (cell type enhanced, 1091.4 nCPM)
- SEC14L3: (cell type enhanced, 30.8 nCPM)
- SEC14L4 (SEC14 like lipid binding 4): (cell type enhanced, 38.5 nCPM)
- SEMA3E: (cell type enhanced, 76.4 nCPM)
- SERPINI2: (cell type enhanced, 460.7 nCPM)
- SFXN3: (cell type enhanced, 56.4 nCPM)
- SHANK2: (cell type enhanced, 647.7 nCPM)
- SIAH3: (cell type enhanced, 25.9 nCPM)
- SIX1: (cell type enhanced, 88.5 nCPM)
- SIX4: (cell type enhanced, 42.0 nCPM)
- SLC16A5: (cell type enhanced, 70.4 nCPM)
- SLC22A4: (cell type enhanced, 200.8 nCPM)
- SLC23A1: (cell type enhanced, 9.6 nCPM)
- SLC25A14: (cell type enhanced, 44.5 nCPM)
- SLC26A5: (cell type enhanced, 62.0 nCPM)
- SLC27A2: (cell type enhanced, 172.1 nCPM)
- SLC34A2: (cell type enhanced, 218.0 nCPM)
- SLC44A4: (cell type enhanced, 31.1 nCPM)
- SLC6A16: (cell type enhanced, 71.5 nCPM)
- SLC9C2: (cell type enhanced, 121.6 nCPM)
- SLFN13: (cell type enhanced, 121.7 nCPM)
- SLITRK6 (SLIT and NTRK like family member 6): (cell type enhanced, 80.2 nCPM)
- SMIM22: (cell type enhanced, 522.4 nCPM)
- SMIM35: (cell type enhanced, 13.2 nCPM)
- SMPD2: (cell type enhanced, 78.9 nCPM)
- SMYD2 (SET and MYND domain containing 2): (cell type enhanced, 188.0 nCPM)
- SNAPC4: (cell type enhanced, 39.5 nCPM)
- SNTN: (group enriched, 991.0 nCPM)
- SPAG1: (cell type enhanced, 455.8 nCPM)
- SPAG16 (sperm associated antigen 16): (cell type enhanced, 1623.0 nCPM)
- SPAG17: (cell type enhanced, 1267.8 nCPM)
- SPAG6: (cell type enhanced, 361.5 nCPM)
- SPAG8: (group enriched, 172.3 nCPM)
- SPATA17: (group enriched, 717.8 nCPM)
- SPATA6L: (cell type enhanced, 399.5 nCPM)
- SPATS1: (group enriched, 7.2 nCPM)
- SPEF1: (group enriched, 166.3 nCPM)
- SPEF2: (cell type enhanced, 713.1 nCPM)
- SPMIP6: (cell type enhanced, 1668.5 nCPM)
- SRD5A2: (cell type enhanced, 38.8 nCPM)
- SRI: (cell type enhanced, 618.7 nCPM)
- SSBP4: (cell type enhanced, 264.6 nCPM)
- ST6GALNAC1: (cell type enhanced, 125.2 nCPM)
- ST6GALNAC2: (cell type enhanced, 84.5 nCPM)
- STEAP3: (cell type enhanced, 69.5 nCPM)
- STK33: (cell type enhanced, 2154.5 nCPM)
- STK36: (cell type enhanced, 49.1 nCPM)
- STMND1: (cell type enhanced, 315.8 nCPM)
- STOML3: (group enriched, 153.8 nCPM)
- STOX1: (cell type enhanced, 186.7 nCPM)
- STRBP: (cell type enhanced, 516.9 nCPM)
- STX2: (cell type enhanced, 153.2 nCPM)
- SYT8 (synaptotagmin 8): (cell type enhanced, 28.7 nCPM)
- TCTN1: (cell type enhanced, 278.3 nCPM)
- TCTN2: (cell type enhanced, 82.4 nCPM)
- TEKT1: (cell type enhanced, 674.2 nCPM)
- TEKT2: (cell type enhanced, 198.8 nCPM)
- TEKT4: (group enriched, 87.4 nCPM)
- TEX9: (cell type enhanced, 344.8 nCPM)
- TIGD4: (cell type enhanced, 34.2 nCPM)
- TJP3: (cell type enhanced, 190.9 nCPM)
- TMC5: (cell type enhanced, 975.8 nCPM)
- TMEM107: (cell type enhanced, 166.7 nCPM)
- TMEM121: (cell type enhanced, 35.3 nCPM)
- TMEM125: (cell type enhanced, 77.4 nCPM)
- TMEM17: (cell type enhanced, 22.7 nCPM)
- TMEM190: (cell type enhanced, 1780.7 nCPM)
- TMEM212: (group enriched, 255.0 nCPM)
- TMEM232: (cell type enhanced, 1964.7 nCPM)
- TMEM254: (cell type enhanced, 107.6 nCPM)
- TMEM45B (transmembrane protein 45B): (cell type enhanced, 167.5 nCPM)
- TMEM67: (cell type enhanced, 327.8 nCPM)
- TMEM68: (cell type enhanced, 96.0 nCPM)
- TMPRSS3: (cell type enhanced, 35.8 nCPM)
- TMPRSS7: (cell type enhanced, 14.2 nCPM)
- TNFRSF19: (cell type enhanced, 236.9 nCPM)
- TOGARAM2: (cell type enhanced, 402.1 nCPM)
- TP73: (cell type enhanced, 100.7 nCPM)
- TPPP: (cell type enhanced, 38.4 nCPM)
- TPPP3: (cell type enhanced, 1873.0 nCPM)
- TRIM71: (cell type enhanced, 12.4 nCPM)
- TRIP13: (cell type enhanced, 89.2 nCPM)
- TRPV4 (transient receptor potential cation channel subfamily V member 4): (cell type enhanced, 128.0 nCPM)
- TSGA10: (cell type enhanced, 441.0 nCPM)
- TSNAXIP1: (cell type enhanced, 76.7 nCPM)
- TSPAN1: (cell type enhanced, 1602.3 nCPM)
- TSPAN11 (tetraspanin 11): (cell type enhanced, 35.4 nCPM)
- TSPAN19: (cell type enriched, 447.1 nCPM)
- TTC12: (cell type enhanced, 137.8 nCPM)
- TTC21A: (cell type enhanced, 256.0 nCPM)
- TTC21B: (cell type enhanced, 291.7 nCPM)
- TTC23L: (cell type enhanced, 202.2 nCPM)
- TTC29: (group enriched, 839.5 nCPM)
- TTC5: (cell type enhanced, 74.5 nCPM)
- TTLL5: (cell type enhanced, 352.9 nCPM)
- TTLL9 (tubulin tyrosine ligase like 9): (cell type enhanced, 211.4 nCPM)
- TUBA1A: (cell type enhanced, 1523.0 nCPM)
- TUBA4B: (cell type enhanced, 243.8 nCPM)
- TUBB4B: (cell type enhanced, 2676.7 nCPM)
- UBAC1: (cell type enhanced, 235.9 nCPM)
- UBE3D: (cell type enhanced, 240.0 nCPM)
- UBXN10: (group enriched, 209.1 nCPM)
- UBXN11: (cell type enhanced, 173.2 nCPM)
- UCP2: (cell type enhanced, 202.9 nCPM)
- UFC1: (cell type enhanced, 748.5 nCPM)
- ULK4: (cell type enhanced, 1485.8 nCPM)
- UNC119B: (cell type enhanced, 71.5 nCPM)
- UNC93B1: (cell type enhanced, 161.1 nCPM)
- UTF1: (cell type enhanced, 7.3 nCPM)
- VCF2: (cell type enhanced, 129.0 nCPM)
- VSTM2L (V-set and transmembrane domain containing 2 like): (cell type enhanced, 219.3 nCPM)
- VWA2: (cell type enhanced, 31.4 nCPM)
- VWA3B: (cell type enhanced, 643.0 nCPM)
- WDR19 (WD repeat domain 19): (cell type enhanced, 209.9 nCPM)
- WDR31 (WD repeat domain 31): (cell type enhanced, 67.7 nCPM)
- WDR38: (group enriched, 283.7 nCPM)
- WDR49: (cell type enhanced, 1021.4 nCPM)
- WDR54: (cell type enhanced, 452.2 nCPM)
- WDR86: (cell type enhanced, 36.3 nCPM)
- WDR90: (cell type enhanced, 62.9 nCPM)
- WDR93: (cell type enhanced, 141.7 nCPM)
- WNT7B: (cell type enhanced, 25.6 nCPM)
- WRAP53: (cell type enhanced, 62.2 nCPM)
- ZBBX: (group enriched, 716.7 nCPM)
- ZC2HC1A: (cell type enhanced, 248.8 nCPM)
- ZDHHC1: (cell type enhanced, 149.7 nCPM)
- ZDHHC11: (cell type enhanced, 42.1 nCPM)
- ZFHX2: (cell type enhanced, 150.6 nCPM)
- ZFP3: (cell type enhanced, 26.0 nCPM)
- ZMYND10: (cell type enhanced, 611.3 nCPM)
- ZMYND12: (cell type enhanced, 53.5 nCPM)
- ZNF157: (cell type enhanced, 7.8 nCPM)
- ZNF19: (cell type enhanced, 185.0 nCPM)
- ZNF20: (cell type enhanced, 31.3 nCPM)
- ZNF214: (cell type enhanced, 53.9 nCPM)
- ZNF232: (cell type enhanced, 29.1 nCPM)
- ZNF273: (cell type enhanced, 135.3 nCPM)
- ZNF391: (cell type enhanced, 40.5 nCPM)
- ZNF396: (cell type enhanced, 21.4 nCPM)
- ZNF440: (cell type enhanced, 291.5 nCPM)
- ZNF469: (cell type enhanced, 7.3 nCPM)
- ZNF473: (cell type enhanced, 57.1 nCPM)
- ZNF487: (cell type enhanced, 146.0 nCPM)
- ZNF584: (cell type enhanced, 78.2 nCPM)
- ZNF853: (cell type enhanced, 11.4 nCPM)
- ZSCAN1: (cell type enhanced, 34.5 nCPM)

Gene class: Elevated expression in Respiratory ciliated cells (cell type)
